Organism: Homo sapiens
Source: Gene Ontology annotations
Aspect: biological process
Evidence codes: IDA direct assay

Genes annotated directly (1):
- FOXP1 (forkhead box P1): involved in, IDA PMID:18799727

Further genes annotated to more specific terms (6):
CD34, ISL1, MIR128-1, LILRA2, HAVCR2, TSLP

GO term: regulation of macrophage colony-stimulating factor production
Any process that modulates the frequency, rate or extent of macrophage colony-stimulating factor production.
Identifier: GO:1901256
Synonyms: regulation of M-CSF production
Parent terms: is a regulation of cytokine production
Regulates: regulates macrophage colony-stimulating factor production
Child terms with annotated genes: regulation of granulocyte colony-stimulating factor production (5); negative regulation of macrophage colony-stimulating factor production (2); positive regulation of macrophage colony-stimulating factor production (4)
